16144934-Table3
Homo sapiens, Harmonizome dataset GeneSigDB Published Gene Signatures

Study: PMID:16144934
Link: http://genesigdb.org/genesigdb/signaturedetail.jsp?signatureId=16144934-Table3
Set type: PubMedID
Association: gene-PubMedID associations by PubMedID of publication reporting gene signature
Measurement: association by data aggregation

Genes (71):
LPAR6, STK38, PPFIA3, AEBP1, NEUROD2, PROK1, FADS2, SORBS3, UBR5, SRI, CHD7, PSME4, USP1, RBM39, PCF11, TREML1, GUCY1B1, ANKRD27, EML4, TPR, ZNF644, DCHS1, SLC25A37, TSPAN4, ETF1,
BCL2L11, NBN, MTPAP, ZDHHC9, MKRN1, RBM12B, WASHC3, GTPBP4, GYPC, MSH2, EFCAB14, NCAPD2, NBL1, SEMA3A, TMCC1, ERBB3, RHPN2, ZNF71, ITPR2, PRKCI, WBP4, EIF2AK2, TOP2A, SOS1, LELP1,
SOX12, RPS15, MMP2, PLAAT1, ZNF148, ESF1, CTSD, CHI3L2, AFTPH, UBE4B, NCOA6, CBX3, WHRN, XRN1, RARRES2, GATAD2A, C4A, EFEMP2, RBBP8, SRSF3, PMM1
